# PD179674

Organism: Homo sapiens
Source: Probes & Drugs

Targets (9):
- NPC1 (NPC intracellular cholesterol transporter 1): biochemical pActivity 5.45
- GABRG2 (gamma-aminobutyric acid type A receptor subunit gamma2): biochemical pActivity 6.42
- GABRA2 (gamma-aminobutyric acid type A receptor subunit alpha2): biochemical pActivity 6.42
- GABRA4 (gamma-aminobutyric acid type A receptor subunit alpha4): biochemical pActivity 6.42
- RORC (RAR related orphan receptor C): biochemical pActivity 4.45
- GABRA3 (gamma-aminobutyric acid type A receptor subunit alpha3): biochemical pActivity 6.42
- GABRA1 (gamma-aminobutyric acid type A receptor subunit alpha1): biochemical pActivity 6.42
- RAB9A (RAB9A, member RAS oncogene family): biochemical pActivity 5.65
- GABRB1 (gamma-aminobutyric acid type A receptor subunit beta1): biochemical pActivity 6.42
